Organism: Homo sapiens
Source: Harmonizome dataset GO Biological Process Annotations 2025
Set type: biological process
Association: gene-biological process associations from curated gene annotations
Measurement: association by literature curation

Genes (10):
AKR1C1 AKR1C2 AKR1C3 AKR1C4 CYP17A1 CYP46A1 DHRS9 FSHB LHB SYCP2

Gene set: progesterone metabolic process
The chemical reactions and pathways involving progesterone, a steroid hormone produced in the ovary which prepares and maintains the uterus for pregnancy. Also found in plants. (Gene Ontology, GO_0042448)
Link: http://amigo.geneontology.org/amigo/term/GO:0042448
